# methanethiol oxidase activity

Organism: Canis lupus familiaris
Source: Gene Ontology annotations
Aspect: molecular function
Evidence codes: IEA electronic annotation

Catalysis of the reaction: methanethiol + O2 + H2O = hydrogen sulfide + formaldehyde + H2O2 + H+.

Genes annotated directly (1):
- SELENBP1 (selenium binding protein 1): enables, IEA

Identifier: GO:0018549
Parent terms: is a oxidoreductase activity, acting on a sulfur group of donors, oxygen as acceptor
